Gene class: Favorable prognostic genes in Glioblastoma Multiforme (validation) (part 1 of 2)
Species: Homo sapiens
Database: Human Protein Atlas

Genes (1068):
- PPP3CB: (potential, p 1.65e-4)
- SETDB1: (potential, p 7.02e-4)
- MTG1: (potential, p 3.65e-5)
- ZNRF1: (potential, p 4.38e-5)
- DNAH1: (potential, p 4.22e-4)
- BEX4: (potential, p 7.71e-4)
- DNA2: (potential, p 3.84e-4)
- UQCRC2: (potential, p 7.82e-4)
- FXR2: (potential, p 3.61e-4)
- MAPKBP1: (potential, p 8.10e-4)
- CBX8: (potential, p 1.98e-5)
- SUPV3L1: (potential, p 2.78e-6)
- KIF5A: (potential, p 7.58e-5)
- KDM1A: (potential, p 2.28e-4)
- GCNA: (potential, p 2.40e-4)
- DCTN3: (potential, p 1.24e-4)
- DNAJB12: (potential, p 1.48e-5)
- TRIM16: (potential, p 6.82e-4)
- RERE: (potential, p 8.83e-4)
- PTBP2 (polypyrimidine tract binding protein 2): (potential, p 3.54e-4)
- SUOX: (potential, p 4.99e-5)
- DUSP7: (potential, p 1.78e-6)
- PATE2: (potential, p 2.76e-4)
- ZNF589 (zinc finger protein 589): (potential, p 9.44e-4)
- KCNB1: (potential, p 7.76e-7)
- TOMM40L: (potential, p 8.80e-5)
- C12orf43: (potential, p 2.33e-4)
- CUEDC2: (potential, p 3.76e-4)
- JPH3: (potential, p 4.26e-4)
- PFN2: (potential, p 7.06e-4)
- SEC24C: (potential, p 1.21e-7)
- USF1: (potential, p 8.44e-4)
- EPC1: (potential, p 3.25e-5)
- ZNF438: (potential, p 2.04e-4)
- PRPSAP2: (potential, p 2.71e-4)
- ZSWIM8: (potential, p 1.87e-5)
- ZBTB48: (potential, p 5.11e-4)
- KIF21B: (potential, p 4.78e-4)
- FRMD5: (potential, p 5.16e-4)
- CMTM1: (potential, p 1.98e-5)
- PAK5: (potential, p 6.03e-5)
- AMOTL1: (potential, p 5.39e-4)
- ZKSCAN4 (zinc finger with KRAB and SCAN domains 4): (potential, p 9.46e-4)
- SPG7: (potential, p 4.67e-5)
- CNKSR1: (potential, p 8.87e-5)
- PTCD3: (potential, p 6.40e-4)
- CKLF-CMTM1: (potential, p 5.37e-4)
- NSMCE4A: (potential, p 4.51e-4)
- BSDC1: (potential, p 6.08e-7)
- METTL25B: (potential, p 2.33e-5)
- AGO4: (potential, p 9.14e-4)
- ANKRD39: (potential, p 7.16e-4)
- SEMA6C: (potential, p 1.61e-4)
- USP49: (potential, p 4.09e-4)
- TRAFD1: (potential, p 7.61e-4)
- DLGAP3: (potential, p 5.51e-4)
- DYRK2: (potential, p 4.41e-6)
- VSTM2B: (potential, p 3.82e-5)
- UPF3A: (validated, p 9.40e-4)
- POMT1: (potential, p 1.53e-7)
- CDKN2A: (potential, p 7.53e-5)
- LRRC20: (potential, p 2.91e-4)
- PPP1R12A: (potential, p 7.42e-4)
- POP1: (potential, p 1.39e-4)
- MGA: (potential, p 3.72e-4)
- XPNPEP1: (potential, p 2.24e-4)
- EXOSC4: (potential, p 1.22e-4)
- DCLRE1A: (potential, p 8.22e-4)
- MTMR9: (potential, p 1.24e-4)
- VDAC2: (potential, p 3.12e-4)
- OGA: (potential, p 2.13e-4)
- RHOF: (potential, p 6.54e-4)
- RPL37: (potential, p 8.01e-4)
- NDUFA9: (potential, p 2.06e-4)
- GTF2H4: (potential, p 6.50e-4)
- BCAR1: (potential, p 5.15e-4)
- CAMSAP1: (potential, p 3.22e-4)
- PARD3: (potential, p 2.23e-6)
- RASL10A (RAS like family 10 member A): (potential, p 5.93e-4)
- ERCC5: (potential, p 8.18e-4)
- GFRA2: (potential, p 9.97e-4)
- BRD7: (potential, p 1.67e-4)
- CEP68: (potential, p 4.29e-4)
- AMH: (potential, p 2.78e-4)
- ZSCAN26: (potential, p 2.13e-4)
- OPCML: (potential, p 5.02e-4)
- REXO4: (potential, p 5.80e-5)
- SLC16A7: (potential, p 2.31e-4)
- POLR2F: (potential, p 2.44e-4)
- MKRN3: (potential, p 4.08e-4)
- RNF112: (potential, p 1.58e-5)
- STARD10 (StAR related lipid transfer domain containing 10): (potential, p 8.82e-5)
- METTL13: (potential, p 1.06e-6)
- PPM1E: (potential, p 5.93e-6)
- MUS81: (validated, p 3.33e-4)
- R3HCC1L: (potential, p 7.28e-4)
- RAB33A: (potential, p 1.46e-4)
- ARL5B: (potential, p 5.71e-4)
- BANP: (potential, p 1.02e-4)
- DNAJC11: (potential, p 6.40e-4)
- ZNF711: (potential, p 3.09e-4)
- RASSF4: (potential, p 2.25e-5)
- GPATCH2L: (potential, p 8.08e-4)
- GPAT4: (potential, p 1.34e-4)
- TMEM100: (potential, p 1.68e-4)
- FOXD4: (potential, p 8.04e-5)
- TBC1D30: (potential, p 2.10e-5)
- PLCXD2: (potential, p 6.92e-5)
- IGSF5: (potential, p 7.16e-4)
- CEP192: (potential, p 3.27e-4)
- MINDY3: (potential, p 3.41e-5)
- CACNA1A: (potential, p 2.58e-4)
- C14orf93 (chromosome 14 open reading frame 93): (potential, p 6.02e-5)
- PPOX: (potential, p 1.55e-4)
- KIDINS220: (potential, p 4.08e-5)
- CSMD2: (potential, p 1.07e-5)
- PRDM11: (potential, p 1.78e-4)
- ZNF239: (potential, p 9.49e-4)
- TRIM45: (potential, p 6.37e-4)
- BAZ1A: (potential, p 7.63e-5)
- DHX38: (potential, p 1.72e-5)
- FAM216A: (potential, p 1.28e-5)
- MMP16 (matrix metallopeptidase 16): (potential, p 4.56e-4)
- GDI2: (potential, p 2.96e-5)
- ZFP69: (potential, p 7.91e-5)
- GPR45: (potential, p 2.56e-4)
- AMER1: (potential, p 3.75e-6)
- INO80C: (potential, p 8.84e-5)
- DLG5: (potential, p 5.06e-6)
- PHF2 (PHD finger protein 2): (potential, p 1.65e-4)
- RNF31: (potential, p 4.42e-4)
- SURF6: (potential, p 2.61e-4)
- DACH2: (potential, p 6.13e-4)
- WRAP73: (potential, p 1.82e-5)
- MARCKSL1: (potential, p 6.33e-5)
- ELAVL2: (potential, p 3.76e-4)
- CUTC (cutC copper transporter): (potential, p 1.22e-4)
- KLHL32: (potential, p 5.35e-5)
- ZNF276 (zinc finger protein 276): (potential, p 2.00e-5)
- RAB18: (potential, p 1.87e-4)
- LENEP: (potential, p 8.70e-4)
- EXO5: (potential, p 7.82e-4)
- IRX2: (potential, p 1.19e-4)
- ZMYND19: (potential, p 7.28e-4)
- MB21D2: (potential, p 4.30e-4)
- GTPBP4: (potential, p 5.45e-6)
- FAM229A: (potential, p 4.17e-4)
- GUCA1B: (potential, p 1.22e-4)
- SLC66A2: (potential, p 7.89e-4)
- ZNF250: (potential, p 1.60e-5)
- FRMD4A: (potential, p 8.47e-4)
- FTSJ1: (potential, p 3.29e-4)
- ZRANB1: (potential, p 5.01e-4)
- CCSER2: (potential, p 5.71e-5)
- EDRF1: (potential, p 2.54e-4)
- C9orf85: (potential, p 5.72e-4)
- GALNT14: (potential, p 1.07e-6)
- HTATSF1: (potential, p 4.00e-4)
- OPRD1: (potential, p 2.59e-4)
- SMIM12: (potential, p 3.57e-5)
- KDM4A: (potential, p 3.80e-5)
- BTAF1 (B-TFIID TATA-box binding protein associated factor 1): (potential, p 1.41e-4)
- CHCHD1: (potential, p 6.03e-5)
- RAB9B: (potential, p 4.08e-5)
- LDB1: (potential, p 1.56e-4)
- ARK2C (arkadia (RNF111) C-terminal like ring finger ubiquitin ligase 2C): (potential, p 1.20e-4)
- TPP2: (potential, p 3.98e-4)
- ZFAT: (potential, p 7.13e-5)
- MSS51: (potential, p 2.59e-4)
- H2AC25: (validated, p 1.40e-4)
- HMG20A: (potential, p 3.93e-4)
- CDK5R1: (potential, p 5.66e-4)
- TBC1D14: (potential, p 1.87e-4)
- DPYSL4: (potential, p 2.63e-4)
- MXD4: (potential, p 4.39e-5)
- UGT8: (potential, p 7.11e-4)
- OLIG2: (potential, p 6.99e-4)
- IGFBPL1: (potential, p 6.99e-4)
- ZNF48: (potential, p 6.16e-6)
- RPS28: (potential, p 1.46e-4)
- WDR77: (potential, p 7.56e-4)
- BUB3: (potential, p 1.82e-4)
- EEPD1: (potential, p 1.23e-5)
- ZNF768: (potential, p 1.84e-4)
- CDYL: (potential, p 5.68e-4)
- CSTF2T: (potential, p 2.25e-5)
- SLCO1A2: (potential, p 5.43e-4)
- ZNF646: (potential, p 1.51e-5)
- CHD4: (potential, p 5.12e-5)
- H2BC26: (potential, p 6.67e-5)
- WDR76: (potential, p 6.16e-4)
- PLPP4 (phospholipid phosphatase 4): (potential, p 7.89e-4)
- B4GALNT1: (potential, p 2.48e-4)
- COMMD3: (potential, p 5.16e-5)
- KATNB1: (potential, p 9.88e-5)
- SAMD11: (potential, p 2.04e-5)
- CACNB2: (potential, p 9.70e-4)
- TOX3: (potential, p 2.66e-4)
- BTRC (beta-transducin repeat containing E3 ubiquitin protein ligase): (potential, p 9.97e-4)
- PDE10A: (potential, p 4.14e-4)
- SLC1A4: (potential, p 4.56e-4)
- ME3: (potential, p 2.21e-4)
- LRRC4: (potential, p 8.88e-6)
- MARCHF5: (potential, p 7.41e-4)
- PCDH11X: (potential, p 4.62e-4)
- CRAMP1 (cramped chromatin regulator 1): (potential, p 9.65e-4)
- PPP2R2D: (potential, p 6.34e-5)
- ID3: (potential, p 4.19e-4)
- CHMP7: (potential, p 8.88e-4)
- CNTNAP2 (contactin associated protein 2): (potential, p 1.06e-5)
- MDGA2: (potential, p 1.68e-5)
- PLCD4: (potential, p 9.74e-4)
- CENPM: (potential, p 8.03e-4)
- XPO6: (potential, p 2.95e-5)
- REC8: (potential, p 2.47e-6)
- ZNF133: (potential, p 8.48e-4)
- CALB2: (potential, p 1.04e-4)
- TYSND1: (potential, p 1.73e-6)
- TRO: (potential, p 9.03e-7)
- EIF2B5 (eukaryotic translation initiation factor 2B subunit epsilon): (potential, p 1.94e-4)
- RFX5: (potential, p 8.01e-4)
- ARVCF: (potential, p 7.22e-4)
- PLEKHM2: (potential, p 9.52e-4)
- HECTD1: (potential, p 6.02e-4)
- NOL4 (nucleolar protein 4): (potential, p 1.77e-4)
- KIF5B: (potential, p 1.39e-4)
- SH3GL2: (potential, p 5.52e-5)
- DCTN5: (potential, p 2.60e-4)
- CSTF2: (potential, p 2.89e-4)
- ACAD8: (potential, p 2.99e-4)
- NMNAT2: (potential, p 1.16e-4)
- NCOA2: (potential, p 2.56e-4)
- TP53BP1: (potential, p 1.49e-4)
- RAF1: (potential, p 3.08e-5)
- COG8: (potential, p 3.51e-5)
- WNK3: (potential, p 1.19e-4)
- TFDP2: (potential, p 5.07e-4)
- UBE2E3: (potential, p 1.43e-4)
- EFL1: (potential, p 5.86e-4)
- PARG: (potential, p 1.87e-7)
- FANCG: (potential, p 2.28e-4)
- PCGF6: (potential, p 9.89e-4)
- PSME3IP1: (potential, p 2.78e-4)
- GGT1: (potential, p 9.95e-4)
- ACTR1A: (potential, p 4.11e-8)
- GAREM2: (potential, p 7.20e-4)
- DAW1: (potential, p 5.03e-4)
- MRPL9: (potential, p 4.08e-4)
- POLR3A: (potential, p 3.92e-8)
- INPP5F: (potential, p 1.63e-5)
- TNR: (potential, p 3.02e-5)
- ELOA: (potential, p 7.20e-4)
- SSTR1: (potential, p 5.52e-6)
- SLC9A6: (potential, p 8.20e-4)
- NALF1: (potential, p 1.91e-4)
- MSRB2: (potential, p 5.57e-5)
- ENOX1: (potential, p 7.21e-4)
- RPP30: (potential, p 1.51e-4)
- AMPH: (potential, p 4.77e-4)
- ZC3H10: (potential, p 3.88e-5)
- PHACTR3: (potential, p 6.27e-4)
- CD2BP2: (potential, p 3.07e-5)
- MIPOL1: (potential, p 1.36e-4)
- SHD: (potential, p 8.58e-4)
- GRID1 (glutamate ionotropic receptor delta type subunit 1): (potential, p 6.22e-4)
- TMEM229B: (potential, p 5.46e-4)
- RNF8: (potential, p 4.03e-4)
- FHOD3: (potential, p 1.08e-4)
- CARMIL3: (potential, p 2.01e-4)
- MTMR14: (potential, p 7.23e-4)
- LARP4B: (potential, p 4.59e-5)
- BCL7A: (potential, p 4.98e-4)
- ZC4H2: (potential, p 1.28e-4)
- KIF3C: (potential, p 8.38e-4)
- DPH7: (potential, p 2.37e-5)
- DNAJC6: (potential, p 8.81e-4)
- NUTM2D: (potential, p 3.40e-4)
- CHKB: (potential, p 4.40e-4)
- NEU4: (potential, p 8.39e-4)
- OR4N2: (potential, p 5.21e-4)
- INA: (potential, p 2.78e-4)
- BEND3: (potential, p 7.08e-4)
- PALD1: (potential, p 3.31e-4)
- TNIP2: (potential, p 5.39e-5)
- SNCG: (potential, p 6.96e-6)
- CTIF: (potential, p 4.25e-5)
- TOR2A: (potential, p 8.34e-6)
- AGAP6: (potential, p 6.83e-8)
- MLYCD: (potential, p 5.52e-4)
- EQTN: (potential, p 7.63e-4)
- RUFY2: (potential, p 9.15e-4)
- QSOX2: (potential, p 3.97e-4)
- SGIP1: (potential, p 3.02e-5)
- KCNT2: (potential, p 2.67e-4)
- PFAS: (potential, p 1.90e-4)
- MAPT: (potential, p 6.46e-4)
- FOXO4: (potential, p 2.73e-4)
- TMEM183A: (potential, p 1.64e-4)
- SLC41A3: (potential, p 5.85e-4)
- FAM171A1: (potential, p 6.10e-4)
- ZNF397: (potential, p 4.59e-4)
- BIN1: (potential, p 4.60e-4)
- ZSCAN29 (zinc finger and SCAN domain containing 29): (potential, p 5.32e-4)
- WDR13: (potential, p 2.69e-4)
- BEND7 (BEN domain containing 7): (potential, p 1.04e-5)
- WFDC1: (potential, p 6.97e-5)
- SLC1A6: (potential, p 9.69e-5)
- SFMBT1: (potential, p 9.69e-4)
- FHDC1: (potential, p 3.06e-4)
- ZDHHC16: (potential, p 8.30e-5)
- CISD1: (potential, p 9.05e-8)
- LAS1L (LAS1 like ribosome biogenesis factor): (potential, p 9.08e-4)
- DHX16 (DEAH-box helicase 16): (potential, p 5.05e-4)
- SPTBN2: (potential, p 3.77e-5)
- POLG: (potential, p 3.07e-5)
- RBM23: (potential, p 8.44e-6)
- NEUROD4: (potential, p 3.77e-4)
- SIRT1: (potential, p 2.17e-5)
- DIP2C: (potential, p 3.09e-5)
- NDN: (potential, p 2.51e-5)
- ST7: (potential, p 1.11e-4)
- ZNF25: (potential, p 5.28e-4)
- HMCES: (potential, p 1.74e-4)
- EDC4: (potential, p 9.00e-4)
- PRPF18: (potential, p 9.46e-6)
- ZNF485 (zinc finger protein 485): (potential, p 1.71e-4)
- PEA15: (potential, p 1.04e-4)
- PAK3: (potential, p 1.46e-4)
- SATL1 (spermidine/spermine N1-acetyl transferase like 1): (potential, p 5.27e-5)
- SGMS1: (potential, p 8.97e-4)
- TEX29: (potential, p 1.28e-4)
- CCDC178: (potential, p 6.89e-5)
- NSL1: (potential, p 8.60e-4)
- RPL21: (potential, p 4.18e-4)
- FAM110B: (potential, p 9.60e-5)
- EPN2: (potential, p 8.89e-4)
- CNTN3: (potential, p 1.95e-6)
- ZNF778: (potential, p 1.96e-5)
- HIRIP3: (potential, p 4.18e-4)
- UPF2: (potential, p 1.03e-5)
- AMY2B: (potential, p 4.78e-4)
- WDR37: (potential, p 1.27e-5)
- DCLRE1C: (potential, p 1.86e-4)
- JMJD7-PLA2G4B: (potential, p 1.60e-4)
- USP3: (potential, p 4.76e-4)
- UGGT2: (potential, p 4.09e-4)
- ALAS2: (potential, p 4.57e-5)
- DNAJC9: (potential, p 1.98e-6)
- UBE2D1: (potential, p 3.10e-4)
- PSD3: (potential, p 7.69e-4)
- VAC14: (potential, p 1.99e-4)
- MRPS16: (potential, p 8.07e-6)
- CENPT: (potential, p 2.54e-4)
- WAC: (potential, p 1.80e-5)
- NMT2: (potential, p 3.13e-5)
- HECA: (potential, p 3.64e-4)
- RIPK2: (potential, p 2.05e-4)
- OTOGL: (potential, p 8.09e-4)
- LRRC1: (potential, p 3.03e-4)
- RPRM: (potential, p 8.75e-5)
- ATPAF2: (potential, p 3.02e-7)
- MCM10: (potential, p 3.76e-4)
- NAP1L3: (potential, p 1.30e-4)
- TIMM23B: (potential, p 9.03e-5)
- GALNT13: (potential, p 2.86e-5)
- FGF13: (potential, p 3.43e-6)
- GNB3 (G protein subunit beta 3): (potential, p 5.76e-5)
- RUNDC3A: (potential, p 6.97e-4)
- PDE2A: (potential, p 1.40e-4)
- TFAP4: (potential, p 6.13e-4)
- EXOSC7: (potential, p 1.96e-4)
- TRIM27: (potential, p 6.00e-5)
- STMN4: (potential, p 3.73e-4)
- MAPK8: (potential, p 7.27e-5)
- ZNF560: (potential, p 1.08e-5)
- SAR1A: (potential, p 1.21e-6)
- KCND2: (potential, p 2.04e-5)
- NET1: (potential, p 2.28e-4)
- PABPN1: (potential, p 2.58e-4)
- MED22: (potential, p 2.81e-4)
- SNRK: (potential, p 6.11e-5)
- DLL3: (potential, p 6.19e-4)
- SRRM3: (potential, p 4.26e-4)
- FANCI: (potential, p 2.36e-4)
- GPSM2: (potential, p 1.53e-4)
- ZFYVE27 (zinc finger FYVE-type containing 27): (potential, p 1.04e-4)
- CNST: (potential, p 5.72e-4)
- GFRA1 (GDNF family receptor alpha 1): (potential, p 6.83e-6)
- TAOK3 (TAO kinase 3): (potential, p 6.66e-4)
- MARCHF8: (potential, p 1.05e-4)
- MPST: (validated, p 1.71e-5)
- NUBP2: (potential, p 2.27e-4)
- CCDC142: (potential, p 3.02e-4)
- ADAMTS17: (potential, p 2.07e-5)
- TRIM62: (potential, p 2.34e-4)
- HERC4: (potential, p 4.35e-4)
- ST3GAL6: (potential, p 4.31e-4)
- INSM2: (potential, p 7.51e-4)
- PUS1: (potential, p 2.34e-4)
- GTF3C2 (general transcription factor IIIC subunit 2): (potential, p 2.46e-4)
- EFNA3: (potential, p 9.29e-4)
- HSD17B1: (potential, p 6.83e-6)
- NEUROD1: (validated, p 5.36e-4)
- ADAMTS15: (validated, p 3.18e-5)
- TTF1: (potential, p 1.96e-5)
- CELSR3: (potential, p 3.61e-4)
- CBLN1: (potential, p 2.69e-6)
- CWF19L1: (potential, p 1.20e-4)
- RHBDL3 (rhomboid like 3): (potential, p 1.60e-4)
- NTNG2: (potential, p 1.34e-4)
- SYT6: (potential, p 3.99e-7)
- EXOC6: (potential, p 2.09e-4)
- ZNF274: (potential, p 5.69e-4)
- KLRC4: (potential, p 9.14e-4)
- UROS: (potential, p 4.65e-8)
- CRTAC1: (potential, p 2.29e-4)
- DHTKD1: (potential, p 3.40e-6)
- GDNF: (potential, p 5.65e-4)
- SYN3: (potential, p 1.35e-4)
- CDH20: (potential, p 4.44e-5)
- MIIP: (potential, p 8.99e-4)
- HNRNPL: (potential, p 1.47e-5)
- ADAMTS16: (potential, p 1.27e-4)
- CAVIN4: (potential, p 5.15e-4)
- OLIG1: (potential, p 8.96e-4)
- KLHDC4: (potential, p 3.26e-4)
- SMOC1 (SPARC related modular calcium binding 1): (potential, p 4.07e-4)
- CYB5A: (potential, p 6.91e-6)
- PRKCZ: (potential, p 3.35e-4)
- GABRA3: (potential, p 9.98e-5)
- TAF3 (TATA-box binding protein associated factor 3): (potential, p 1.71e-4)
- ABCB6: (potential, p 8.68e-4)
- IL1RAPL1: (potential, p 5.03e-6)
- FOCAD: (potential, p 9.87e-4)
- TRAPPC13: (potential, p 7.90e-4)
- RAP2A: (potential, p 6.06e-4)
- DISP2: (potential, p 7.15e-4)
- UBE2E2: (potential, p 9.07e-6)
- GTF3C1: (potential, p 2.75e-6)
- MTSS1: (potential, p 4.69e-5)
- MEGF11: (potential, p 8.42e-4)
- DCTN1 (dynactin subunit 1): (potential, p 1.61e-4)
- ZNF248: (potential, p 1.45e-5)
- MAGEH1 (MAGE family member H1): (potential, p 9.44e-5)
- YME1L1: (potential, p 9.54e-5)
- HSDL1: (potential, p 2.97e-5)
- PITRM1: (potential, p 1.97e-5)
- FGFBP3: (potential, p 9.04e-4)
- SIRT4: (potential, p 4.93e-4)
- PABPC5: (potential, p 1.74e-5)
- PGBD4: (potential, p 5.44e-4)
- STAM: (potential, p 6.32e-5)
- DNM3: (potential, p 2.20e-5)
- ATP5F1A: (potential, p 7.64e-4)
- FGF17: (potential, p 6.99e-4)
- SEPTIN3: (potential, p 5.41e-4)
- APBA2 (amyloid beta precursor protein binding family A member 2): (potential, p 3.86e-4)
- SGF29: (potential, p 1.02e-4)
- LRRC49: (potential, p 6.33e-4)
- FKBPL: (potential, p 6.89e-4)
- TWNK: (potential, p 1.60e-4)
- MIGA2: (potential, p 1.31e-4)
- ZNF723: (potential, p 8.50e-4)
- POLB: (potential, p 5.11e-4)
- PLCB4: (potential, p 6.41e-4)
- GTF3C5: (potential, p 1.45e-4)
- PRTFDC1: (potential, p 1.48e-5)
- TSEN54: (potential, p 7.69e-5)
- FREM3: (potential, p 2.15e-4)
- MRPS11 (mitochondrial ribosomal protein S11): (potential, p 2.90e-4)
- HIRA: (potential, p 9.86e-4)
- CCDC85A: (potential, p 2.50e-4)
- PPFIA2: (potential, p 2.37e-4)
- RPAIN: (potential, p 8.17e-4)
- NKAIN4: (potential, p 6.19e-4)
- HTRA2: (potential, p 3.92e-4)
- RCC2: (potential, p 6.40e-4)
- NCAM1: (potential, p 1.51e-4)
- GNMT: (potential, p 8.24e-4)
- LRRC8B: (potential, p 4.38e-5)
- SUSD5: (validated, p 1.38e-4)
- RBM10: (potential, p 7.92e-4)
- ELMO2: (potential, p 3.76e-4)
- GPR137C: (potential, p 1.11e-4)
- ADAMTS13: (potential, p 7.15e-4)
- SLC25A16: (potential, p 1.36e-4)
- HCN3: (potential, p 2.74e-5)
- FGF9: (potential, p 1.43e-4)
- TRIM46: (potential, p 4.90e-4)
- MACROD2: (potential, p 3.65e-4)
- KLF13: (potential, p 6.93e-6)
- EXOSC1: (potential, p 1.27e-5)
- SMAD9: (potential, p 2.08e-4)
- APBA1: (potential, p 6.56e-4)
- IPPK: (potential, p 7.67e-5)
- ZNF236: (potential, p 3.17e-4)
- KCNJ9 (potassium inwardly rectifying channel subfamily J member 9): (potential, p 4.43e-5)
- KIF13A: (potential, p 7.01e-4)
- MAPK10: (potential, p 3.13e-4)
- SUPT7L: (potential, p 2.33e-4)
- ARHGEF10L: (potential, p 1.70e-5)
- CFAP298-TCP10L: (potential, p 8.15e-5)
- TLE3: (potential, p 1.63e-4)
- CCT3: (potential, p 5.55e-4)
- INO80B (INO80 complex subunit B): (potential, p 5.19e-4)
- GABRB3 (gamma-aminobutyric acid type A receptor subunit beta3): (potential, p 2.55e-4)
- POLR3E: (potential, p 2.55e-4)
- ARHGAP22: (potential, p 6.69e-4)
- PDSS1: (potential, p 7.10e-6)
- TOB2: (potential, p 2.83e-4)
- ZNF281: (potential, p 6.91e-4)
- MYCL: (potential, p 1.07e-4)
- FSTL5: (potential, p 1.64e-4)
- KCNH1 (potassium voltage-gated channel subfamily H member 1): (potential, p 1.96e-5)
- INTS4: (potential, p 5.03e-4)
- GDAP1: (potential, p 1.20e-4)
- DDX50: (potential, p 6.72e-6)
- TRAPPC2: (potential, p 2.88e-4)
- ABI1: (potential, p 1.27e-5)
- DDX21: (potential, p 1.22e-4)
- COPS5: (potential, p 1.30e-4)
- SCN8A: (potential, p 2.44e-4)
- SEC61A2: (potential, p 5.06e-5)
- MAP4K5: (potential, p 1.35e-4)
- ENTR1: (potential, p 1.11e-4)
- TTI2: (potential, p 1.83e-4)
- RCC1: (potential, p 9.24e-4)
- HPS4: (potential, p 6.93e-4)
- PLCH2: (potential, p 3.18e-4)
- SPIRE2: (potential, p 6.01e-4)
- MBD1: (potential, p 3.90e-5)
- BIN3: (potential, p 9.56e-4)
- VPS72 (vacuolar protein sorting 72 homolog): (potential, p 2.31e-4)
- FBN2: (potential, p 4.70e-4)
- KCNK12: (potential, p 3.56e-5)
- SCART1 (scavenger receptor family member expressed on T cells 1): (potential, p 2.87e-5)
